GO term: cloacal septation
Species: Canis lupus familiaris
Database: Gene Ontology annotations
Description: The separation of the single opening of the digestive, urinary, and reproductive tracts, the cloaca, into multiple isolated openings during development.
Identifier: GO:0060197
Synonyms: cloaca septation
Parent terms: is a tube morphogenesis; part of cloaca development
Aspect: biological process
Evidence codes: IEA electronic annotation

Genes annotated directly (1):
- WNT11 (Wnt family member 11): involved in, IEA
